Organism: Homo sapiens
Source: Harmonizome dataset Reactome Pathways 2014
Set type: pathway

Genes (39):
GNG10, GNG3, KCNJ10, GNAI2, KCNJ4, GNB3, KCNJ6, GNG2, GNB2, KCNJ5, GNAL, ADCY3, GNG12, GNG8, KCNJ15, ADCY1, KCNJ3, GNG7, GNGT1, GNGT2, GNG4, KCNJ16, GABBR2, GNAT3, ADCY8,
KCNJ2, KCNJ9, ADCY6, GABBR1, GNG5, ADCY2, GNAI3, GNB1, ADCY9, ADCY7, ADCY4, ADCY5, GNAI1, KCNJ12

Gene set: GABA B receptor activation
Link: http://www.reactome.org/PathwayBrowser/#/R-HSA-977444
